Organism: Rattus norvegicus
Source: Rat Genome Database Pathway Ontology annotations
Evidence codes: IEP expression pattern; ISO sequence orthology

Genes annotated directly (3):
- Cd14 (CD14 molecule): ISO PMID:15310678
- Igf1 (insulin-like growth factor 1): IEP PMID:15996002
- Sod3 (superoxide dismutase 3): ISO PMID:16014615

Further genes annotated to more specific terms (251):
Tgfb1 Hmgcr RT1-DOa Bid Lox Cdh2 RT1-T24-4 RT1-Bb Cacna2d4 RT1-CE15 Myh14 Eif4g1 Gja1 RT1-Cl RT1-O1 Slc8a1 Myh10 Cd55 Pklr Prkab2 Akt2 Sgca Actg1 RT1-Ha Itgb5
Myh13 Ryr2 Cacng5 Myh1 Prkag2 Actn2 Lgals2 Mafa RT1-CE1 Hk3 Mapk1 Prkx RT1-CE12 Adipoq Emd Cacna2d1 Ctnna3 Itgb8 Sod2 Cd40lg Prkcz Hmox1 Gnas Pkp2 Slc2a4
Rac1 Jup Casp3 Cacnb2 RT1-CE5 Actb Cacng1 Myh6 Tcf3 Cd80 Adcy8 Itga2b Myl2 RT1-M4 Itgb1 RT1-M1-2 Socs3 Prkaa2 Tcf7 Dsg2 Myh8 Cyct Itga5 RT1-Da Alox15
Myh3 RT1-S3 Gck Itga1 Itgb4 Ikbkb Adcy9 Cycs Sgcg Prkab1 Casp9 Itga9 Adcy6 RT1-M2 Mmp1 Prkcd Mapk3 RT1-A3 Tpm3 Sgcb Pdx1 Irs3 Abcc8 Kcnj11 Prkce
Pik3r2 Eif4g3 Cacna2d2 RT1-N2 Tgfb3 Actn1 Ctnnb1 Pik3r1 Slc2a2 Myh15 Cacna1e Adcy1 Tnni3 Prkaa1 Dsp Myh7b RT1-Db1 Adcy4 Ctnna2 RT1-M6-2 Mapk10 Actc1 Dag1 Cd28 Eif4g2
Fyn RT1-CE13 Cacng8 Ctnna1 RT1-CE14 Mapk9 Adrb1 RT1-CE16 Tnf Insr Pik3ca RT1-DOb Myh2 RT1-DMb Itga2 Itgb6 Abl2 Cacna1d Des Socs2 Cacna1s RT1-A1 Sgcd RT1-CE4 Ins1
Actn3 RT1-M6-1 Icam1 Cacnb3 Tgfb2 Itgb3 Sod1 Cacng2 Itgal Irs1 Cd40 RT1-CE7 Ace Ccnd1 Atp2a2 Abl1 Cacng4 Cacng7 Cacnb4 Prkag1 Pik3cd Adcy2 Jag1 Cav1 Cacng6
Cd86 Myh4 Adcy7 Cacna1g Adcy3 Itgb2 Pik3r3 Pik3cb Mtor Myh9 Tpm4 Socs1 Cacna1a RT1-CE3 Cacng3 RT1-T18 Irs2 Cacna2d3 Itga6 Tpm2 Prf1 Map2k6 Casp8 Prkag3 RT1-M10-ps1
Mapk8 Hk2 Ins2 RT1-N3 Itga4 Actn4 Dsc2 Itga10 Lef1 Notch3 RT1-CE11 RT1-CE10 Cacnb1 Ttn RT1-Ba Socs4 Prkaca Agt Pik3r5 Pln Tpm1 Myh7 Lmna Itga11 Lama2
Prkacb Tcf7l2 RT1-CE2 Irs4 Myl3 RT1-DMa Cacna1f Cxadr Itgb7 Mybpc3 Il6 Tnnc1 Ldlr Cacna1c RT1-M1-4 Adcy5 Rac2 RT1-A2 Hk1 RT1-N1 RT1-M3-1 Tnnt2 Itga7 Myh11 Cacna1b
RT1-T24-1

Pathway: cardiovascular system disease pathway
Cardiovascular diseases represent a very broad spectrum of conditions that can also combine with diabetes and renal failure.
Identifier: PW:0000020
Parent terms: is a disease pathway
Child terms with annotated genes: hypertension pathway (4); cardiomyopathy pathway (195); metabolic syndrome X pathway (49); myocardial infarction pathway (4); cerebrovascular disease pathway (1); cardiovascular abnormalities pathway (1); arterial occlusive disease pathway (4)
